GO term: mating plug formation
Species: Mus musculus
Database: Gene Ontology annotations
Description: The deposition of a plug of sperm or other gelatinous material into the opening of the vulva by a male at the termination of copulation. Probably acts to prevent subsequent matings by other males.
Identifier: GO:0042628
Synonyms: copulatory plug biosynthesis; copulatory plug deposition; copulatory plug formation; mating plug deposition
Parent terms: is a reproductive process; part of insemination
Aspect: biological process
Evidence codes: IDA direct assay; IMP mutant phenotype

Genes annotated directly (3):
- Tgm4 (transglutaminase 4 (prostate)): acts upstream of or within, IMP PMID:23341775
- Serpine2 (serine (or cysteine) peptidase inhibitor, clade E, member 2): acts upstream of or within, IMP PMID:11248026
- Svs3a (seminal vesicle secretory protein 3A): acts upstream of or within, IDA PMID:11723121
